Set: PMC3052437-mmc2.xls-Control Macrophage-RSG DOWN-Common Name
Species: Homo sapiens
Database: Enrichr library Rummagene signatures
Study: PMC3052437
Set type: gene sets mined from supplementary tables of open-access papers
Resource: https://rummagene.com/

Labelled down (15):
- AKAP1 (A-kinase anchoring protein 1)
- ANKHD1 (ankyrin repeat and KH domain containing 1)
- ANKHD1-EIF4EBP3 (ANKHD1-EIF4EBP3 readthrough)
- EPG5 (ectopic P-granules 5 autophagy tethering factor)
- FBXO10 (F-box protein 10)
- GOLGA4 (golgin A4)
- GTF2A2 (general transcription factor IIA subunit 2)
- HMG20B (high mobility group 20B)
- INTS2 (integrator complex subunit 2)
- LINS1 (lines homolog 1)
- RASA4 (RAS p21 protein activator 4)
- RASA4B (RAS p21 protein activator 4B)
- SIGLEC10 (sialic acid binding Ig like lectin 10)
- SIGLEC11 (sialic acid binding Ig like lectin 11)
- SIGLEC16 (sialic acid binding Ig like lectin 16 (gene/pseudogene))
